# N-acylneuraminate-9-phosphatase activity

Organism: Drosophila melanogaster
Source: Gene Ontology annotations
Aspect: molecular function
Evidence codes: IBA biological aspect of ancestor; ISS sequence or structural similarity

Catalysis of the reaction: N-acylneuraminate 9-phosphate + H2O = N-acylneuraminate + phosphate.

Genes annotated directly (1):
- CG15771 (uncharacterized protein): enables, ISS; IBA

Identifier: GO:0050124
Parent terms: is a phosphatase activity
